# Kidney Loop Of Henle Cortical Thick Ascending Limb Epithelial cell - Kidney

Organism: Homo sapiens
Source: Enrichr library HuBMAP ASCTplusB augmented 2022
Set type: marker genes of a cell type
Resource: https://hubmapconsortium.github.io/ccf-asct-reporter/

Genes (100):
ACSM2A, AFM, AGXT2, ALDOB, AOC1, AQP2, ATP6V0A4, ATP6V1G3, AZGP1, BBOX1, BHMT, BSND, CA10, CASR, CDH16, CHL1, CLCNKA, CLCNKB, CLDN10, CLDN16, CLDN19, CLDN8, CWH43, CYP4A11, DAO,
DDC, DEFB1, DPYS, ENPP6, F11, FABP1, FBP1, FOXI1, FXYD2, FXYD4, G6PC1, GBA3, GGT6, GIPC2, GJB1, HAO2, HEPACAM2, HGD, HMGCS2, HNF4A, HPN, IRX2, KCNJ1, KCNJ10, KL,
KNG1, MUC15, MYL3, NAT8, NR1H4, PAH, PCK1, PDE1A, PKHD1, PRODH2, PTGER3, RERGL, RORC, SCNN1G, SERPINA4, SERPINA5, SGK2, SLC12A1, SLC12A3, SLC13A1, SLC13A2, SLC17A1, SLC22A12, SLC22A2, SLC22A6,
SLC22A7, SLC22A8, SLC28A1, SLC34A1, SLC3A1, SLC44A4, SLC6A19, SMIM24, SUCNR1, TFAP2B, TINAG, TMEM174, TMEM207, TMEM213, TMEM52B, TMEM72, TMEM82, TRPM3, TSPAN8, UGT2A3, UMOD, UPP2, VTCN1, WDR72, XPNPEP2
